Organism: Homo sapiens
Source: DisGeNET, all sources
Class: Disease or Syndrome

Score 0.3 or more (4):
- NLRP3 (NLR family pyrin domain containing 3)
- NLRC4 (NLR family CARD domain containing 4)
- MME (membrane metalloendopeptidase)
- PLCG2 (phospholipase C gamma 2)

Score 0.1 to 0.3 (2):
IL1A IL1B

Score below 0.1, mostly text-mined (24):
- CASP1 (caspase 1)
- MEFV (MEFV innate immunity regulator, pyrin)
- IL1RN (interleukin 1 receptor antagonist)
- IL18 (interleukin 18)
- DDR1 (discoidin domain receptor tyrosine kinase 1)
- CD14 (CD14 molecule)
- CREB1 (cAMP responsive element binding protein 1)
- CRK (CRK proto-oncogene, adaptor protein)
- MAPK14 (mitogen-activated protein kinase 14)
- ATN1 (atrophin 1)
- FCGR3A (Fc gamma receptor IIIa)
- FCGR3B (Fc gamma receptor IIIb)
- MAPK1 (mitogen-activated protein kinase 1)
- RPE (ribulose-5-phosphate-3-epimerase)
- TNF (tumor necrosis factor)
- AIMP2 (aminoacyl tRNA synthetase complex interacting multifunctional protein 2)
- CD83 (CD83 molecule)
- GRAP2 (GRB2 related adaptor protein 2)
- AHSA1 (activator of HSP90 ATPase activity 1)
- RNF19A (ring finger protein 19A, RBR E3 ubiquitin protein ligase)
- SAMHD1 (SAM and HD domain containing deoxynucleoside triphosphate triphosphohydrolase 1)
- POLDIP2 (DNA polymerase delta interacting protein 2)
- GSDMD (gasdermin D)
- STING1 (stimulator of interferon response cGAMP interactor 1)

Disease: Chronic Infantile Neurological, Cutaneous, and Articular Syndrome
UMLS: C0409818
